Plasma
Homo sapiens, miEAA, miRWalk Organs mature

microRNAs (29):
hsa-let-7a-5p, hsa-let-7c-3p, hsa-let-7c-5p, hsa-let-7d-3p, hsa-let-7d-5p, hsa-let-7e-3p, hsa-let-7e-5p, hsa-let-7g-3p, hsa-let-7g-5p, hsa-let-7i-3p, hsa-let-7i-5p, hsa-miR-1-3p, hsa-miR-106a-5p, hsa-miR-106b-5p, hsa-miR-122-5p, hsa-miR-125b-5p, hsa-miR-145-5p, hsa-miR-181a-5p, hsa-miR-181b-5p, hsa-miR-19a-3p, hsa-miR-19b-3p, hsa-miR-221-3p, hsa-miR-25-3p, hsa-miR-32-5p, hsa-miR-33a-5p,
hsa-miR-33b-5p, hsa-miR-503-5p, hsa-miR-92a-3p, hsa-miR-93-5p
